Phenotype: viable (part 9 of 12)
Species: Saccharomyces cerevisiae S288C
Database: Saccharomyces Genome Database phenotype annotations
Description: The ability to grow under standard growth conditions. For S. cerevisiae, this means that visible colonies are formed from single cells on complete glucose medium (YPD) plates at 30 deg C under normal atmospheric conditions.
Identifier: APO:0000113
Parent terms: is a essentiality
Child terms with annotated genes: viable (doxorubicin) (1); viable (glucitol) (1); viable (calcium dichloride) (1)
Aspect: observable

Genes whose perturbation gives this phenotype, continued:
- IES5: null, systematic mutation set PMID:12140549
- SWC7: null, systematic mutation set PMID:12140549
- ACL4: null, systematic mutation set PMID:12140549
- RFX1: null, systematic mutation set PMID:12140549
- APM4: null, systematic mutation set PMID:12140549
- FET4: null, systematic mutation set PMID:12140549
- EHT1: null, systematic mutation set PMID:12140549; null, classical genetics PMID:16361250
- YMR141C: null, systematic mutation set PMID:12140549
- NEM1: null, systematic mutation set PMID:12140549
- FZF1: null, systematic mutation set PMID:12140549
- DPL1: null, classical genetics PMID:9334171; null, systematic mutation set PMID:12140549
- ATP5: null, systematic mutation set PMID:12140549
- RAD2: reduction of function, classical genetics PMID:6366519; null, classical genetics PMID:6392021
- RPP2B: null, systematic mutation set PMID:12140549
- PCL10: null, classical genetics PMID:10806424
- IST3: null, classical genetics PMID:11287609; null, systematic mutation set PMID:12140549
- RTT102: null, systematic mutation set PMID:12140549
- APS3: null, systematic mutation set PMID:12140549
- GCV1: null, systematic mutation set PMID:12140549
- RSC3: null, classical genetics PMID:11353088
- PPT1: null, systematic mutation set PMID:12140549
- MRPL3: null, systematic mutation set PMID:12140549
- DPH5: null, systematic mutation set PMID:12140549
- YNCL0009C: null, systematic mutation set PMID:24453985
- GAL4: null, systematic mutation set PMID:12140549
- SNN1: null, classical genetics PMID:10407274
- LYS4: null, systematic mutation set PMID:12140549
- DSE4 (endo-1,3(4)-beta-glucanase): null, systematic mutation set PMID:12140549; null, homozygous diploid PMID:16328626
- DAK2: null, systematic mutation set PMID:12140549
- YNCF0005C: null, systematic mutation set PMID:24453985
- VHS1: null, homozygous diploid, systematic mutation set PMID:11470404; null, systematic mutation set PMID:12140549
- RPL20B: null, systematic mutation set PMID:12140549
- ECM22: null, classical genetics PMID:11353088; null, systematic mutation set PMID:12140549
- LYS9: null, systematic mutation set PMID:12140549
- MST27: null, systematic mutation set PMID:12140549
- YIL089W: null, systematic mutation set PMID:12140549
- YIL092W: null, systematic mutation set PMID:12140549
- YCK3: null, homozygous diploid, systematic mutation set PMID:11470404; null, systematic mutation set PMID:12140549
- CTS2: null, systematic mutation set PMID:12140549
- CAT2: null, systematic mutation set PMID:12140549
- EAF7: null, systematic mutation set PMID:12140549; null, classical genetics
- EMC10: null, systematic mutation set PMID:12140549
- SPG4: null, systematic mutation set PMID:12140549
- CYT1: null, systematic mutation set PMID:12140549
- SNR191 (ncRNA): null, classical genetics PMID:12810910
- NUP53: null, systematic mutation set PMID:12140549
- DIE2: null, systematic mutation set PMID:12140549
- GVP36: null, systematic mutation set PMID:12140549; null, classical genetics PMID:11274415
- VPS25: null, systematic mutation set PMID:12140549
- YCR050C: null, systematic mutation set PMID:12140549
- ATG4: null, systematic mutation set PMID:12140549
- MSS2: null, systematic mutation set PMID:12140549
- ARN2: null, systematic mutation set PMID:12140549
- AYR1: null, classical genetics PMID:10617610; null, systematic mutation set PMID:12140549; null, classical genetics PMID:11274415
- SSA1: null, systematic mutation set PMID:12140549
- ZAP1: null, systematic mutation set PMID:12140549
- TVP18: null, systematic mutation set PMID:12140549
- YLR177W: null, systematic mutation set PMID:12140549
- VTC5: null, systematic mutation set PMID:12140549
- GYP6: null, systematic mutation set PMID:12140549
- GPD2 (glycerol-3-phosphate dehydrogenase (NAD(+)) GPD2): null, classical genetics PMID:7476212; null, systematic mutation set PMID:12140549
- TRP5: null, systematic mutation set PMID:12140549
- FYV8: null, classical genetics PMID:9818723; null, systematic mutation set PMID:12140549
- RBG1: null, classical genetics PMID:1825988; null, systematic mutation set PMID:12140549
- YHR033W: null, systematic mutation set PMID:12140549
- GTR2: null, systematic mutation set PMID:12140549
- CEX1: null, systematic mutation set PMID:12140549
- STE5: null, systematic mutation set PMID:12140549
- DSK2: null, classical genetics PMID:8682868; null, systematic mutation set PMID:12140549
- ARP3: null, classical genetics, 16% of spores lacking ARP2 are viable, but grow slowly relative to wt PMID:10377407
- SND3: null, systematic mutation set PMID:12140549; null, systematic mutation set PMID:20413493
- RAD33 (Rad33p): null, systematic mutation set PMID:12140549
- RPI1: null, systematic mutation set PMID:12140549
- CDC10: null, systematic mutation set PMID:12140549
- YKL070W: null, systematic mutation set PMID:12140549
- ATG32: null, systematic mutation set PMID:12140549; null, classical genetics, nitrogen starvation, nonessential for autophagy; viable after 3 day nitrogen starvation followed by transfer to rich medi PMID:32693712
- RPL37B: null, systematic mutation set PMID:12140549
- VPS64: null, systematic mutation set PMID:12140549; null, classical genetics PMID:12760057
- RSC30: null, classical genetics PMID:11336698
- DAL7: null, systematic mutation set PMID:12140549
- PTC5: null, systematic mutation set PMID:12140549
- YGR237C: null, systematic mutation set PMID:12140549
- YJR142W: null, systematic mutation set PMID:12140549
- DIA2: null, systematic mutation set PMID:12140549
- PAU4: null, systematic mutation set PMID:12140549
- YPT11: null, systematic mutation set PMID:12140549
- YCR043C: null, systematic mutation set PMID:12140549
- GLG1: null, systematic mutation set PMID:12140549
- AFG1: null, systematic mutation set PMID:12140549
- KEX2: null, systematic mutation set PMID:12140549
- UGO1: null, systematic mutation set PMID:12140549; null, classical genetics PMID:11274415
- ALB1: null, systematic mutation set PMID:12140549
- SPR28: null, homozygous diploid, systematic mutation set PMID:11470404; null, systematic mutation set PMID:12140549
- YLL054C: null, classical genetics PMID:11113969; null, homozygous diploid, systematic mutation set PMID:11470404; null, classical genetics PMID:11353088; 1 more
- VPS34: null, classical genetics PMID:2247081; null, systematic mutation set PMID:12140549; null, systematic mutation set PMID:20413493
- SLX4: null, systematic mutation set PMID:12140549
- YMR085W: null, systematic mutation set PMID:12140549
- SOP4: null, systematic mutation set PMID:12140549
- CPD1: null, systematic mutation set PMID:12140549
- HOS4: null, systematic mutation set PMID:12140549
- TWF1: null, systematic mutation set PMID:12140549
- MAD2: null, classical genetics PMID:10436016; null, systematic mutation set PMID:12140549
- RIM9: null, systematic mutation set PMID:12140549
- SSB1: null, systematic mutation set PMID:12140549
- YAR047C: null, systematic mutation set PMID:12140549
- YKL123W: null, systematic mutation set PMID:12140549
- YOR097C: null, systematic mutation set PMID:12140549
- DMO2: null, systematic mutation set PMID:12140549
- NGG1: null, systematic mutation set PMID:12140549
- MRP7: null, systematic mutation set PMID:12140549
- YNL146W: null, systematic mutation set PMID:12140549
- AGP1: null, systematic mutation set PMID:12140549
- YIR018C-A: null, systematic mutation set PMID:16510898
- GCN1: null, classical genetics PMID:8497269; null, systematic mutation set PMID:12140549
- YDR003W-A: null, systematic mutation set PMID:16510898
- RCF1: null, systematic mutation set PMID:12140549
- ATG23: null, systematic mutation set PMID:12140549; null, classical genetics PMID:14734026; null, classical genetics, nitrogen starvation, nonessential for autophagy; viable after 3 day nitrogen starvation followed by transfer to rich medi PMID:32693712
- PET8: null, systematic mutation set PMID:12140549
- NNR2: null, systematic mutation set PMID:12140549
- BSC6: null, systematic mutation set PMID:12140549
- NNK1: null, systematic mutation set PMID:12140549
- INP53: null, classical genetics PMID:9438131; null, classical genetics PMID:9560389; null, systematic mutation set PMID:12140549
- OPI6: null, systematic mutation set PMID:12140549
- SSO1: null, classical genetics PMID:8223426; null, systematic mutation set PMID:12140549
- YNCL0039W: null, systematic mutation set PMID:24453985
- MMS1: null, systematic mutation set PMID:12140549
- SSO2: null, classical genetics PMID:8223426; null, systematic mutation set PMID:12140549
- SNC1: null, systematic mutation set PMID:12140549
- YNCO0008W: null, systematic mutation set PMID:24453985
- HAL1: null, systematic mutation set PMID:12140549
- MCM21: null, systematic mutation set PMID:12140549
- TOS7: null, systematic mutation set PMID:12140549
- YNCF0004C: null, systematic mutation set PMID:24453985
- YJL064W: null, systematic mutation set PMID:12140549
- GEP7: null, systematic mutation set PMID:12140549
- REV7: null, systematic mutation set PMID:12140549
- COG5: null, systematic mutation set PMID:12140549
- IPK1: null, classical genetics PMID:10390371; null, systematic mutation set PMID:12140549
- YHR022C-A: null, systematic mutation set PMID:16510898
- ATG19: null, systematic mutation set PMID:12140549; null, classical genetics, nitrogen starvation, nonessential for autophagy; viable after 3 day nitrogen starvation followed by transfer to rich medi PMID:32693712
- NPY1: null, systematic mutation set PMID:12140549
- YTA12 (m-AAA protease subunit YTA12): null, systematic mutation set PMID:12140549
- SDS24: null, systematic mutation set PMID:12140549
- YGL042C: null, systematic mutation set PMID:12140549
- ERV14 (cornichon family protein): null, systematic mutation set PMID:12140549
- YGR130C: null, systematic mutation set PMID:12140549
- ASP1 (asparaginase ASP1): null, systematic mutation set PMID:12140549
- ENA1 (Na(+)/Li(+)-exporting P-type ATPase ENA1): null, classical genetics PMID:16879429
- YER079W: null, systematic mutation set PMID:12140549
- YIL141W: null, systematic mutation set PMID:12140549
- YJR015W: null, systematic mutation set PMID:12140549
- YAL042C-A: null, systematic mutation set PMID:12140549
- YLR046C: null, systematic mutation set PMID:12140549
- RDS3: null, classical genetics PMID:11353088
- TOS4: null, systematic mutation set PMID:12140549; null, classical genetics PMID:12760057
- CLB6: null, classical genetics PMID:8319908; null, systematic mutation set PMID:12140549
- LCL2: null, systematic mutation set PMID:12140549
- RPL43A: null, classical genetics PMID:10588896; null, systematic mutation set PMID:12140549
- PAC11: null, classical genetics PMID:9201714; null, systematic mutation set PMID:12140549
- PMR1: null, systematic mutation set PMID:12140549
- COX18 (membrane insertase COX18): null, systematic mutation set PMID:12140549
- HXT5: null, systematic mutation set PMID:12140549
- TEC1: null, systematic mutation set PMID:12140549
- VHC1: null, systematic mutation set PMID:12140549
- IDS2: null, systematic mutation set PMID:12140549
- CWC24 (U2-type spliceosomal complex subunit CWC24): reduction of function, classical genetics PMID:29632376
- APT2: null, systematic mutation set PMID:12140549
- HSP150: null, systematic mutation set PMID:12140549
- VAC7: null, systematic mutation set PMID:12140549
- STE20: null, systematic mutation set PMID:12140549
- ORA1: null, systematic mutation set PMID:12140549
- DIT1: null, systematic mutation set PMID:12140549
- YFH7: null, systematic mutation set PMID:12140549
- ZTA1: null, systematic mutation set PMID:12140549; null, classical genetics PMID:17497241
- YEL010W: null, systematic mutation set PMID:12140549
- NTC20: null, classical genetics PMID:11018040; null, systematic mutation set PMID:12140549
- ENT1: null, classical genetics PMID:10449404; null, systematic mutation set PMID:12140549
- LOH1: null, homozygous diploid, systematic mutation set PMID:11470404; null, systematic mutation set PMID:12140549
- RTR1: null, systematic mutation set PMID:12140549
- PDC5: null, classical genetics PMID:1744053; null, systematic mutation set PMID:12140549
- COG8: null, systematic mutation set PMID:12140549
- YNL184C: null, systematic mutation set PMID:12140549
- PCC1: null, classical genetics, viable but grows poorly at all temperatures PMID:16874308
- TGL1: null, classical genetics PMID:10515935; null, systematic mutation set PMID:12140549
- COX16: null, systematic mutation set PMID:12140549
- VMA9: null, classical genetics PMID:14594803
- HNT1: null, systematic mutation set PMID:12140549
- YCL074W: null, systematic mutation set PMID:12140549
- GCY1 (glycerol 2-dehydrogenase (NADP(+)) GCY1): null, classical genetics PMID:11306085; null, systematic mutation set PMID:12140549
- ISA2: null, classical genetics PMID:10805735; null, systematic mutation set PMID:12140549
- PHM8: null, systematic mutation set PMID:12140549
- PAD1: null, classical genetics PMID:8181743; null, systematic mutation set PMID:12140549
- TAT1: null, classical genetics PMID:7523855; null, systematic mutation set PMID:12140549
- PPN2: null, systematic mutation set PMID:12140549
- GLO3: null, systematic mutation set PMID:12140549
- NCA3: null, systematic mutation set PMID:12140549
- SLM6: null, systematic mutation set PMID:12140549
- YER175W-A: null, systematic mutation set PMID:16510898
- YNCB0013W (tRNA-Gln): null, systematic mutation set PMID:24453985
- SHS1: null, classical genetics PMID:9790978; null, classical genetics PMID:9813092; null, systematic mutation set PMID:12140549
- SSB2: null, classical genetics PMID:3915778
- CMC4: null, systematic mutation set PMID:16510898; null, classical genetics, respiratory growth and O2 consumption are normal, in contrast to null mutants of other twin CX9C fam PMID:19703468
- AAC1: null, classical genetics PMID:2844786; null, systematic mutation set PMID:12140549
- SKM1: null, classical genetics PMID:9639312; null, classical genetics PMID:9044278; null, systematic mutation set PMID:12140549
- SSF1: null, systematic mutation set PMID:12140549
- ARG2: null, systematic mutation set PMID:12140549
- MRM1: null, systematic mutation set PMID:12140549
- IML2: null, systematic mutation set PMID:12140549
- SCO1: null, systematic mutation set PMID:12140549
- COQ1 (trans-hexaprenyltranstransferase): null, systematic mutation set PMID:12140549
- OAZ1: null, systematic mutation set PMID:12140549
- KIN3: null, systematic mutation set PMID:12140549
- VMA3: null, systematic mutation set PMID:12140549
- YBR085C-A (uncharacterized protein): null, systematic mutation set PMID:16510898
- APP1: null, systematic mutation set PMID:12140549
- YPR130C: null, systematic mutation set PMID:12140549
- YLR152C: null, systematic mutation set PMID:12140549
- MSM1: null, systematic mutation set PMID:12140549
- YNL194C: null, systematic mutation set PMID:12140549
- MSS11: null, systematic mutation set PMID:12140549
- YJL193W (uncharacterized protein): null, systematic mutation set PMID:12140549
- SPC1: null, systematic mutation set PMID:12140549
- KIN2 (serine/threonine protein kinase KIN2): null, homozygous diploid, systematic mutation set PMID:11470404; null, systematic mutation set PMID:12140549
- YML119W: null, homozygous diploid, systematic mutation set PMID:11470404; null, systematic mutation set PMID:12140549
- YOS9: null, systematic mutation set PMID:12140549
- TUM1 (thiosulfate sulfurtransferase): null, systematic mutation set PMID:12140549
- GUF1: null, systematic mutation set PMID:12140549
- PAC2: null, classical genetics PMID:9215891; null, systematic mutation set PMID:12140549
- YKL118W: null, systematic mutation set PMID:12140549
- DGK1: null, classical genetics PMID:9559547; null, systematic mutation set PMID:12140549
- XYL2: null, systematic mutation set PMID:12140549
- BIO4: null, systematic mutation set PMID:12140549
- LOT6: null, systematic mutation set PMID:12140549
- YGL109W: null, systematic mutation set PMID:12140549
- STE50: null, systematic mutation set PMID:12140549
- PMU1: null, systematic mutation set PMID:12140549
- SEA4: null, systematic mutation set PMID:12140549
- FMT1: null, classical genetics PMID:10781559; null, systematic mutation set PMID:12140549
- KGD2: null, systematic mutation set PMID:12140549
- YET2: null, systematic mutation set PMID:12140549
- MRP17 (mitochondrial 37S ribosomal protein bS6m MRP17): null, systematic mutation set PMID:12140549
- SNR35: null, classical genetics PMID:7630735
- EMA19: null, systematic mutation set PMID:12140549
- YBL094C: null, systematic mutation set PMID:12140549
- SSN3: null, systematic mutation set PMID:12140549
- YPL245W: null, systematic mutation set PMID:12140549
- SAY1: null, systematic mutation set PMID:12140549
- YLR236C: null, systematic mutation set PMID:12140549
- MSK1: null, systematic mutation set PMID:12140549
- SUF20: null, systematic mutation set PMID:24453985
- FAB1: null, classical genetics PMID:7663021; null, systematic mutation set PMID:12140549
- YFL032W: null, systematic mutation set PMID:12140549
- FLX1: null, systematic mutation set PMID:12140549
- RBD2: null, systematic mutation set PMID:12140549
- PET111: null, systematic mutation set PMID:12140549
- VPS52: null, systematic mutation set PMID:12140549
- YPR077C: null, systematic mutation set PMID:12140549
- DOT1: null, systematic mutation set PMID:12140549
- MGP12: null, systematic mutation set PMID:12140549
- VPS13: null, classical genetics PMID:9314526; null, systematic mutation set PMID:12140549
- CST6: null, systematic mutation set PMID:12140549
- YKR005C: null, homozygous diploid, systematic mutation set PMID:11470404; null, classical genetics PMID:10095102; null, systematic mutation set PMID:12140549
- CSN9: null, systematic mutation set PMID:12140549
- YJR056C: null, systematic mutation set PMID:12140549
- YNCF0009C: null, systematic mutation set PMID:24453985
- IRC9: null, systematic mutation set PMID:12140549
- APC9: null, systematic mutation set PMID:12140549
- YDL177C: null, systematic mutation set PMID:12140549
- SKI7: null, classical genetics PMID:10074137; null, systematic mutation set PMID:12140549; null, systematic mutation set PMID:20413493
- RPS9A: null, systematic mutation set PMID:12140549
- MBB1: null, systematic mutation set PMID:12140549
- MET12: null, classical genetics PMID:10600168; null, systematic mutation set PMID:12140549
- CWH43: null, systematic mutation set PMID:12140549
- YJL182C: null, systematic mutation set PMID:12140549
- YNR042W: null, systematic mutation set PMID:12140549
- HXT12: null, systematic mutation set PMID:12140549
- PEP5: null, systematic mutation set PMID:12140549
- NNT1: null, systematic mutation set PMID:12140549
- YLR278C: null, classical genetics PMID:11353088; null, systematic mutation set PMID:12140549
- CAF130: null, systematic mutation set PMID:12140549; null, classical genetics PMID:16275785
- JEM1: null, systematic mutation set PMID:12140549
- YCL042W (uncharacterized protein): null, systematic mutation set PMID:12140549
- SSA3: null, classical genetics PMID:3302682; null, systematic mutation set PMID:12140549
- IMA1: null, systematic mutation set PMID:12140549
- MAL33: null, systematic mutation set PMID:12140549
- PHM6: null, systematic mutation set PMID:12140549
- VMA5 (H(+)-transporting V1 sector ATPase subunit C): null, systematic mutation set PMID:12140549
- GRX8: null, systematic mutation set PMID:12140549
- RMD8: null, systematic mutation set PMID:12140549
- YNCH0001W: null, systematic mutation set PMID:24453985
- CPR1: null, classical genetics PMID:9371805; null, systematic mutation set PMID:12140549
- MRX12: null, systematic mutation set PMID:12140549
- YHR131C: null, systematic mutation set PMID:12140549
- ROT2: null, systematic mutation set PMID:12140549
- LEU4: null, systematic mutation set PMID:12140549
- SNR56: null, classical genetics PMID:10024243
- CCR4: null, classical genetics PMID:8144453; null, systematic mutation set PMID:12140549; null, classical genetics PMID:16275785
- YJL135W: null, systematic mutation set PMID:12140549; null, systematic mutation set PMID:15994967
- NPL6: null, systematic mutation set PMID:12140549
- ERP6: null, systematic mutation set PMID:12140549
- YNL058C: null, systematic mutation set PMID:12140549
- PPA2: null, systematic mutation set PMID:12140549
- YNCJ0002C: null, systematic mutation set PMID:24453985
- RPS21B: null, systematic mutation set PMID:12140549
- YNL134C (uncharacterized protein): null, systematic mutation set PMID:12140549
- MHR1: null, systematic mutation set PMID:12140549
- RIF2: null, systematic mutation set PMID:12140549
- SNR64: null, classical genetics PMID:10024243
- CTA1: null, systematic mutation set PMID:12140549
- YHL017W: null, systematic mutation set PMID:12140549
- EAR1: null, systematic mutation set PMID:12140549
- PEX4: null, systematic mutation set PMID:12140549
- YIL054W: null, systematic mutation set PMID:12140549
- YML018C: null, systematic mutation set PMID:12140549
- IOC3: null, systematic mutation set PMID:12140549; null, classical genetics PMID:12482963
- ERV46: null, systematic mutation set PMID:12140549
- BOL3: null, systematic mutation set PMID:12140549
- LAM6: null, homozygous diploid, systematic mutation set PMID:11470404; null, systematic mutation set PMID:12140549
- SNR10: null, classical genetics PMID:9160748
- YLR031W: null, homozygous diploid, systematic mutation set PMID:11470404; null, systematic mutation set PMID:12140549
- TIF2 (translation initiation factor eIF4A): null, systematic mutation set PMID:12140549
- YDR133C: null, systematic mutation set PMID:12140549
- IGO2: null, systematic mutation set PMID:12140549
- EAF5: null, systematic mutation set PMID:12140549
- OST5: null, systematic mutation set PMID:12140549
- RPS10A: null, systematic mutation set PMID:12140549; null, systematic mutation set PMID:20413493
- RPL8A: null, systematic mutation set PMID:12140549
- HDA1: null, classical genetics PMID:8962081; null, classical genetics PMID:10649453; null, systematic mutation set PMID:12140549
- NPT1 (nicotinate phosphoribosyltransferase): null, systematic mutation set PMID:12140549
- NRS1 (Nrs1p): null, systematic mutation set PMID:12140549
- DIP5: null, systematic mutation set PMID:12140549
- RCR2: null, systematic mutation set PMID:12140549
- YNCD0004W: null, systematic mutation set PMID:24453985
- LAS21: null, classical genetics PMID:10329735; null, systematic mutation set PMID:12140549
- AEP2 (Aep2p): null, systematic mutation set PMID:12140549
- YML116W-A: null, systematic mutation set PMID:12140549
- YPR126C: null, systematic mutation set PMID:12140549
- MRX18 (17-beta-hydroxysteroid dehydrogenase-like protein): null, systematic mutation set PMID:12140549
- YJR018W: null, systematic mutation set PMID:12140549
- TOM70: null, classical genetics PMID:2170106; null, systematic mutation set PMID:12140549
- MRI1: null, classical genetics PMID:15215245
- ISF1: null, classical genetics PMID:8208248; null, systematic mutation set PMID:12140549
- YFT2: null, systematic mutation set PMID:12140549
- RVS167: null, systematic mutation set PMID:12140549
- PRO1: null, systematic mutation set PMID:12140549
- IME2: null, systematic mutation set PMID:12140549
- DMA1: null, homozygous diploid, systematic mutation set PMID:11470404; null, systematic mutation set PMID:12140549; null, classical genetics PMID:12760057
- CHS7: null, classical genetics PMID:10366589; null, systematic mutation set PMID:12140549
- CUE4: null, homozygous diploid, systematic mutation set PMID:11470404; null, systematic mutation set PMID:12140549
- YMR114C (putative peptide hydrolase): null, homozygous diploid, systematic mutation set PMID:11470404; null, systematic mutation set PMID:12140549
- PLB2: null, systematic mutation set PMID:12140549
- VOA1: null, systematic mutation set PMID:12140549; null, classical genetics PMID:18799613
- BGL2: null, classical genetics PMID:2509432; null, systematic mutation set PMID:12140549
- SMA1: null, homozygous diploid, systematic mutation set PMID:11470404; null, systematic mutation set PMID:12140549
- DIN7: null, classical genetics PMID:9683672; null, homozygous diploid, systematic mutation set PMID:11470404; null, systematic mutation set PMID:12140549
- SMT1 (Smt1p): null, systematic mutation set PMID:12140549
- AGA1: null, classical genetics PMID:2072914; null, systematic mutation set PMID:12140549
- YDR246W-A: null, systematic mutation set PMID:16510898
- YNG1: null, systematic mutation set PMID:12140549
- THP1 (Thp1p): null, systematic mutation set PMID:12140549
- SOL1: null, classical genetics PMID:8725220; null, systematic mutation set PMID:12140549
- AKR2: null, systematic mutation set PMID:12140549
- PML1: null, systematic mutation set PMID:12140549; null, classical genetics PMID:12760057
- ICL2: null, systematic mutation set PMID:12140549
- YFL015C: null, systematic mutation set PMID:12140549
- YTP1: null, systematic mutation set PMID:12140549
- PUS4: null, systematic mutation set PMID:12140549
- PCK1: null, systematic mutation set PMID:12140549
- PET123: null, systematic mutation set PMID:12140549
- MCA1: null, systematic mutation set PMID:12140549
- PDR10: null, systematic mutation set PMID:12140549
- YDR455C: null, systematic mutation set PMID:12140549
- COS8: null, classical genetics PMID:12051917
- YLR342W-A: null, systematic mutation set PMID:16510898
- YLL047W: null, systematic mutation set PMID:12140549
- MNN11: null, systematic mutation set PMID:12140549
- IMI1: null, classical genetics PMID:26091838
- ELO2 (fatty acid elongase ELO2): null, systematic mutation set PMID:12140549
- GRX4: null, systematic mutation set PMID:12140549
- LRE1: null, systematic mutation set PMID:12140549
- SML1 (ribonucleotide reductase inhibiting protein SML1): null, systematic mutation set PMID:12140549; null, classical genetics PMID:16275785
- END3: null, systematic mutation set PMID:12140549
- PAU17: null, systematic mutation set PMID:12140549
- SNR86: null, classical genetics PMID:15923376
- PER1: null, systematic mutation set PMID:12140549
- YKL222C: null, classical genetics PMID:11353088; null, systematic mutation set PMID:12140549
- ELP3: null, systematic mutation set PMID:12140549
- PPQ1: null, systematic mutation set PMID:12140549
- RPL22A: null, systematic mutation set PMID:12140549
- SAN1: null, systematic mutation set PMID:12140549
- GIP1: null, homozygous diploid, systematic mutation set PMID:11470404; null, systematic mutation set PMID:12140549
- WHI5: null, homozygous diploid, systematic mutation set PMID:11470404; null, systematic mutation set PMID:12140549
- DBF20: null, homozygous diploid, systematic mutation set PMID:11470404; null, systematic mutation set PMID:12140549
- YKR041W: null, systematic mutation set PMID:12140549
- BIR1: null, classical genetics PMID:10557299; null, classical genetics PMID:10468581
- UBC1: null, systematic mutation set PMID:20413493
- CIS3: null, systematic mutation set PMID:12140549
- SLI15: null, systematic mutation set PMID:12140549
- DPI35: null, systematic mutation set PMID:12140549
- NMA111: null, classical genetics PMID:10953080; null, homozygous diploid, systematic mutation set PMID:11470404; null, systematic mutation set PMID:12140549
- ART10: null, systematic mutation set PMID:12140549
- SIR3: null, systematic mutation set PMID:12140549
- YNL338W: null, systematic mutation set PMID:12140549
- GPG1: null, classical genetics PMID:10029993; null, systematic mutation set PMID:12140549
- YMR001C-A: null, systematic mutation set PMID:16510898
- YML094C-A: null, systematic mutation set PMID:12140549
- MMS2: null, systematic mutation set PMID:12140549
- YDR524W-C (uncharacterized protein): null, systematic mutation set PMID:16510898
- EMP47: null, systematic mutation set PMID:12140549
- SRP54: null, classical genetics, extremely slow growth with colonies appearing after 7-10 days at 30 deg C PMID:1655273
- EDS1: null, classical genetics PMID:11353088; null, systematic mutation set PMID:12140549
- HOM2: null, systematic mutation set PMID:12140549
- COX11: null, systematic mutation set PMID:12140549
- INM2: null, systematic mutation set PMID:12140549
- EAF6: null, systematic mutation set PMID:12140549
- YPL038W-A: null, systematic mutation set PMID:16510898
- MDM20: null, systematic mutation set PMID:12140549
- ECM13: null, systematic mutation set PMID:12140549
- PPH21: null, systematic mutation set PMID:12140549
- EMC2: null, systematic mutation set PMID:12140549
- ATP3: null, systematic mutation set PMID:12140549
- HSP78: null, systematic mutation set PMID:12140549
- SNA3: null, systematic mutation set PMID:12140549
- AAD15: null, classical genetics PMID:10572264
- PSR2: null, systematic mutation set PMID:12140549
- RPS28A: null, systematic mutation set PMID:12140549
- YNCL0047W: null, systematic mutation set PMID:24453985
- PTM1: null, systematic mutation set PMID:12140549
- SNF12: null, classical genetics PMID:8804308; null, systematic mutation set PMID:12140549
- ABM1: null, systematic mutation set PMID:12140549
- MCM4: null, classical genetics PMID:21242538
- YDR431W: null, systematic mutation set PMID:12140549
- SIN4: null, systematic mutation set PMID:12140549
- NUP188 (Nup188p): null, systematic mutation set PMID:12140549; null, classical genetics PMID:16361228
- PYK2: null, systematic mutation set PMID:12140549
- YNCG0033W: null, systematic mutation set PMID:24453985
- CYC8: null, systematic mutation set PMID:12140549; null, systematic mutation set PMID:20413493
- ZIP1: null, systematic mutation set PMID:12140549
- MRX15: null, systematic mutation set PMID:12140549
